Organism: Aspergillus nidulans FGSC A4
Source: Gene Ontology annotations
Aspect: molecular function
Evidence codes: IBA biological aspect of ancestor; IEA electronic annotation; ISO sequence orthology

Genes annotated directly (4):
- ANIA_00357: enables, IBA; IEA
- ANIA_04388: contributes to, IEA
- ANID_20005 (cytochrome b): contributes to, IBA; ISO PMID:6253835; ISO PMID:7034966 | enables, IEA
- rip1: enables, IEA

GO term: quinol-cytochrome-c reductase activity
Enables the transfer of a solute or solutes from one side of a membrane to the other according to the reaction: a quinol + 2 Fe(III)-cytochrome c = a quinone + 2 Fe(II)-cytochrome c + 2 H+(out).
Identifier: GO:0008121
Parent terms: is a electron transfer activity; is a proton transmembrane transporter activity; is a oxidoreduction-driven active transmembrane transporter activity; is a oxidoreductase activity, acting on diphenols and related substances as donors; is a active monoatomic ion transmembrane transporter activity
